Organism: Homo sapiens
Source: Enrichr library ARCHS4 TFs Coexp
Set type: genes whose expression correlates most with the named gene across public RNA-seq samples
Resource: http://amp.pharm.mssm.edu/archs4

Genes (299):
ABCB10P4, AC006011.4, AC090286.2, AC097374.2, AC104131.1, AC133551.1, AC145212.1, ACSM3, ADAMTS14, ADAMTSL4, AK2, ALDH1A2, ANKRD20A3P, ANKRD20A4P, ANP32B, AQP7P1, ARGFX, ARHGAP6, ASH2L, ATXN3L, AURKC, BECN2, BIK, BNIP3P41, BP-2189O9.2,
BRDT, BRIX1, BTN1A1, BUB1, BX004987.1, C2orf69, C9orf78, CAPZA1, CBS, CCDC116, CCNA2, CDC45, CEP162, CEP85, CH17-53B9.2, CHML, CIZ1, CKS1BP6, COL6A4P1, COL6A5, CPEB1, CPED1, CR1L, CRKL, CSAG1,
CSAG3, CSAG4, CSNK2B, CT45A10, CT45A8, CT45A9, CT55, CTB-25J19.1, CTCFL, CTD-2134P3.2, CYP2F2P, DCAF4L2, DPPA3, DPPA3P2, DPRX, DSCR4, DSCR8, DUXA, DUXB, EAF1, EPRS1, ESRRB, ESS2, EXO1, FADS1,
FAM151A, FAM178B, FAR2P4, FOXR1, FRG1GP, GABRE, GAGE1, GAGE10, GAGE12F, GAGE12G, GAGE12J, GAGE13, GAGE2A, GAGE2E, GART, GATA1, GS1-600G8.4, GTPBP2, GTSF1, GYPA, GYPB, GYPE, HBBP1, HBE1, HBG1,
HBG2, HBZ, HBZP1, HEMGN, HIC2, HIGD1AP14, HIRA, HK1, HMBS, HMGN1P18, HNRNPCL1, HNRNPCL2, HOXB9, HSDL2, ICAM5, IGHVII-44-2, ISL2, KCNH2, KEL, KHDC1P1, KIF2C, KLF17, KMT5A, KRT18P14, KRT18P29,
KRT18P65, LRIF1, LRRC75A, LYAR, LYPD4, MAGEA1, MAGEA12, MAGEA2, MAGEA3, MAGEA6, MAGEA9B, MAGEB1, MAGEB2, MAGEC1, MAGEC2, MAPK1, MDC1, MDH2, MED15, MEIOB, MPP1, MRPL40, MT-ND4L, MTND4P13, NAA11,
NBPF4, NBPF6, NDUFA5, NMU, NOC2L, NOSTRIN, NPM1P23, NPM1P31, NPM1P47, NUDT19, NUF2, NUP214, OR51B4, OR51B5, OR52D1, ORC1, PA2G4, PAGE1, PAGE5, PAQR3, PASD1, PES1P1, PHF19, PHF2P2, PI4KAP2,
PICALM, PIM1, PKLR, PLCD1, PPIL2, PPIL3, PRAMEF12, PRAMEF17, PRAMEF18, PRAMEF19, PRAMEF25, PRAMEF27, PRAMEF4, PRAMEF6, PRKCB, PSMD5, PSMG1, PYCR1, RANBP1, RBM48P1, RBMY1A1, RBPJP6, RCC1, RFESD, RFPL4B,
RHAG, RHD, RHOXF2B, RP11-1137G4.4, RP11-241F15.10, RP11-24M17.3, RP11-341D18.2, RP11-347H15.5, RP11-402P6.15, RP11-432M8.17, RP11-466F5.6, RP11-536P16.5, RP11-554D14.4, RP11-755J8.1, RP11-797H7.1, RP11-88I21.1, RP13-16H11.9, RP5-928E24.4, RPL23AP21, RPL23AP25, RPL23AP42, RPL23AP47, RPL23AP87, RPL7L1P10, RRP15,
RUMY1, RUMY2, RUMY3, RUMY4, SACK1D, SAGE1, SAMSN1, SCML2P1, SET, SF3A3, SLC25A21, SLC25A24P1, SLC25A24P2, SLC6A8, SMYD3, SNAP29, SNX18P2, SOD1P3, SPAG5, SPATC1L, SPDYC, SSX1, SSX2, SSX2B, SSX3,
SSX4, SSX4B, SSX6P, STAT5A, STON2, SYCP2L, TAL1, TAS1R1, TEKT4P2, TEX19, THAP7, THUMPD1, TIAL1, TMEM247, TOP3B, TPRX1, TPRX2, TPTEP1, TRA2A, TRIM52, TSPYL6, UAP1, UBA6, UBAC1, UBBP4,
UBE2L3, UFD1, UQCRH, UROD, USP48, USP9YP4, VARS1, VENTXP3, VWDE, WBP1LP2, WDR4, XKR3, XXYAC-YRM2136_A.2, YARS1, YDJC, YIF1B, ZIM3, ZMYND8, ZNF280A, ZNF280B, ZNF595, ZNF723, ZNF735, ZSCAN5B

Set: RHOXF2 human tf ARCHS4 coexpression
